Organism: Homo sapiens
Source: Harmonizome dataset NURSA Protein-Protein Interactions
Set type: interacting protein
Association: protein-protein associations by co-occurrence of proteins in complexes recovered using IP-MS
Measurement: protein complex by immuno-precipitation followed by mass spectrometry

Genes (9):
- MBD3 (methyl-CpG binding domain protein 3)
- CLIP1 (CAP-Gly domain containing linker protein 1)
- MBD2 (methyl-CpG binding domain protein 2)
- EXOSC3 (exosome component 3)
- NFYA (nuclear transcription factor Y subunit alpha)
- MTA1 (metastasis associated 1)
- NIPBL (NIPBL cohesin loading factor)
- GATAD2B (GATA zinc finger domain containing 2B)
- MTA2 (metastasis associated 1 family member 2)

Set: MTA3
metastasis associated 1 family, member 3.  (NCBI Entrez Gene Database, 57504)
Link: http://www.ncbi.nlm.nih.gov/gene/57504
